Organism: Rattus norvegicus
Source: miEAA, GO Annotations indirect mature

microRNAs (14):
- rno-miR-139-5p
- rno-miR-450a-5p
- rno-miR-17-5p
- rno-miR-181a-5p
- rno-miR-98-5p
- rno-miR-499-5p
- rno-miR-124-3p
- rno-miR-1-3p
- rno-miR-140-3p
- rno-miR-132-3p
- rno-miR-350
- rno-miR-34a-5p
- rno-miR-29b-3p
- rno-miR-290

microRNA set: modulation of chemical synaptic transmission (GO:0050804)
